TG(18:2(9Z,12Z)/20:3(5Z,8Z,11Z)/22:6(4Z,7Z,10Z,13Z,16Z,19Z))
Homo sapiens, Harmonizome dataset HMDB Metabolites of Enzymes

Link: http://www.hmdb.ca/metabolites/HMDB52589
Set type: metabolite
Association: protein-metabolite associations by manual literature curation
Measurement: association by literature curation

Genes (34):
- CPT1A (carnitine palmitoyltransferase 1A)
- SLC27A1 (solute carrier family 27 member 1)
- LIPA (lipase A, lysosomal acid type)
- DGAT1 (diacylglycerol O-acyltransferase 1)
- MOGAT1 (monoacylglycerol O-acyltransferase 1)
- LIPG (lipase G, endothelial type)
- CEL (carboxyl ester lipase)
- APOA1 (apolipoprotein A1)
- CPT1B (carnitine palmitoyltransferase 1B)
- APOB (apolipoprotein B)
- PNLIPRP1 (pancreatic lipase related protein 1)
- PNLIP (pancreatic lipase)
- APOC3 (apolipoprotein C3)
- PNPLA4 (patatin like domain 4, phospholipase and triacylglycerol lipase)
- APOE (apolipoprotein E)
- LPL (lipoprotein lipase)
- MTTP (microsomal triglyceride transfer protein)
- MOGAT3 (monoacylglycerol O-acyltransferase 3)
- MGLL (monoglyceride lipase)
- PNPLA3 (patatin like domain 3, 1-acylglycerol-3-phosphate O-acyltransferase)
- MOGAT2 (monoacylglycerol O-acyltransferase 2)
- P4HB (prolyl 4-hydroxylase subunit beta)
- APOA5 (apolipoprotein A5)
- APOA4 (apolipoprotein A4)
- DGAT2 (diacylglycerol O-acyltransferase 2)
- PLB1 (phospholipase B1)
- CPT2 (carnitine palmitoyltransferase 2)
- CES1 (carboxylesterase 1)
- LIPC (lipase C, hepatic type)
- PNLIPRP2 (pancreatic lipase related protein 2 (gene/pseudogene))
- CETP (cholesteryl ester transfer protein)
- LIPE (lipase E, hormone sensitive type)
- CD36 (CD36 molecule (CD36 blood group))
- LIPF (lipase F, gastric type)
